Organism: Homo sapiens
Source: ChEA3 tissue library, skin
Content: genes co-expressed with the factor in samples of this tissue

Co-expressed genes (300):
SLC26A8, NLRP12, HAMP, ADGRD2, SPIB, CTD-2521M24.4, TMEM266, AC016712.1, CYP3A43, ATP1A4, CYP1A2, SCIMP, PSPN, CEACAM22P, FRRS1L, MEFV, AC110926.4, TCF23, SVOP, RP11-229P13.2, ABHD1, FCRL2, ZNF835, BEND2, MYT1L,
RPS6P20, SULT2A1, RHBG, TMEM105, BCL2L15, YWHAQP5, ZNF713, LINC03042, CTC-281F24.3, MTCO1P25, SLC36A2, ZIM3, AC111200.2, STMND1, ELOCP33, RP11-270M14.1, LILRA2, FCAR, RP11-124D2.7, VENTXP4, CFAP97D1, RP11-566K19.12, IZUMO2, CABP4, MRPS17P1,
NPFFR1, KCNG4, PTGES3L, CCDC198, AC009967.3, RP11-333E13.4, VSIG1, TPTE2P2, HMGB1P39, KCTD19, MDS2, MORN3, TMEM145, RP11-346I3.2, POLN, BNIP3P28, FFAR4, AC005176.2, CATSPERG, CTRC, RP11-809N15.3, ACTG1P9, WFDC8, TERB1, CATIP,
RP11-624J6.2, AP006285.1, AP006285.2, HMGB1P8, CMB9-22P13.1, GP2, RP11-153I24.5, Z97634.3, SMIM31, DACT3, CFAP74, ASB18, PNLIPRP1, AL354828.2, CDH17, RP11-58E21.1, WNT9B, KCNK3, PRR27, ZNF556, TBXA2R, LRRD1, AC156455.2, RP11-586D19.1, DAND5,
PDE4C, ZNF169, IYD, C5AR2, SLC28A2, AMD1P4, SIGLEC11, PDZD7, ADRA1A, PTCHD1, CDH18, TTC16, TMPRSS11BNL, FRMPD3, NCMAP, SLC25A34, ANKRD62, CYP17A1, RP11-77H9.1, SRARP, CTC-539A10.7, RBM22P2, PDE6B, NOTO, AC074019.2,
HSCB, LRRC36, PDCD6IPP2, HCAR1, SLAMF6, AC019109.1, RP11-804M7.1, LILRB1, TLR10, NMUR1, CTB-167G5.6, USHBP1, CLNK, RSPH10B2, WDR97, TSLIG3C, MRLN, UNGP1, TRIM73, MSANTD1, GFI1B, CASP16P, AC073065.3, TMEM213, SLC12A3,
EXD1, WDR31, SLC11A1, PRSS40A, NOS2P3, RP11-169L17.3, RP11-339B9.1, SAG, RP11-551L14.4, ZNF382, CRX, MKRN9P, MINAR2, RP11-483G21.3, KCNA7, SPMIP5, NYAP2, ARL11, TMEM191C, IZUMO1, FLT3LG, AGBL4, IL12RB1, SLC36A3, ZNF785,
KRTAP9-6, CTC-543D15.1, PRND, CSTL1, OR51E2, CTB-134H23.3, ZBTB8B, ZNF674, AL049794.1, PLEKHD1, CA5A, RP3-499B10.3, DIRAS2, SLC13A5, SWSAP1, F2RL3, RP11-1348G14.1, FAM153CP, ACOXL, CHRNB4, PPP5D1P, TLCD3B, PRR19, PLA2G2C, ZNF383,
SYT5, INGX, GSTT4, PKD1L2, RP11-15G8.1, FAM9B, CTCFL, SLC52A1, NUGGC, NMNAT1, ACBD7, RP11-1016B18.1, IARS2P1, AC063976.7, TMEM78, CTD-2547L16.3, ACSL6, SNTG1, TMEM130, APOC1P1, C2orf92, SLC19A4P, HAP1, RPLP0P2, AL353898.1,
DGKB, ZNF554, TBC1D27P, GRM6, SEC14L4, KLB, AC010886.2, ATP5F1EP2, LGSN, AL365202.1, FLJ42102, ZNF665, RP11-390M11.1, RP11-44F14.1, ZNF396, IAPP, PRAM1, MOBP, OLA1P2, SPACA6, C2orf81, FBXW10, A1BG, KIF6, AARD,
MISO1, RP11-307A17.2, ABCC6, CEP112, AGMAT, C1orf167, SCN3B, CCNB3P1, HSD17B13, MYCBPAP, DFFB, DHODH, ZNF716, RP11-583F2.1, RP11-617J18.1, OTUD6A, DOCK8-AS1, LRTOMT, TAS2R4, RPS20P22, ADAM29, ATP6V0D2, CD300LG, SNX29P2, AGXT,
CIROZ, CCDC27, MTND4P30, SIGLEC8, AC073551.1, LY9, RP11-347C12.3, FFAR2, SPIRE2, PDILT, LRMDA, RP11-310N16.1, DMBT1L1, CCDC62, RP11-648O15.1, SH2D6, DYDC1, CLEC3A, CTB-159G17.3, RP5-1000K24.2, NIBAN3, AL354828.1, BNIP3P37, DNAJC5B, XKR5

Transcription factor: ZNF843 (zinc finger protein 843)
